GO term: protein-lysine 6-oxidase activity
Species: Danio rerio
Database: Gene Ontology annotations
Description: Catalysis of the reaction: L-lysyl-[protein] + O2 + H2O = (S)-2-amino-6-oxohexanoyl-[protein] + H2O2 + NH4+.
Identifier: GO:0004720
Parent terms: is a oxidoreductase activity, acting on the CH-NH2 group of donors, oxygen as acceptor; is a catalytic activity, acting on a protein
Aspect: molecular function
Evidence codes: IBA biological aspect of ancestor; IEA electronic annotation; ISS sequence or structural similarity

Genes annotated directly (3):
- loxl4 (lysyl oxidase like 4): enables, IEA; IBA
- loxl5a (lysyl oxidase-like 5a): enables, IEA
- loxl5b (lysyl oxidase-like 5b): enables, IEA

Genes annotated directly: enables, IEA; ISS; IBA (4):
loxl2b loxl2a loxl3a loxl3b
